# spermidine transmembrane transport

Organism: Pseudomonas aeruginosa PAO1
Source: Gene Ontology annotations
Aspect: biological process
Evidence codes: IBA biological aspect of ancestor

The process in which spermidine is transported across a membrane.

Genes annotated directly: involved in, IBA (9):
- PA3252 (ABC transporter permease)
- PA1541 (drug efflux transporter)
- PA1540 (multidrug efflux system protein MdtI)
- spuG (polyamine transporter PotH)
- potB (polyamine ABC transporter permease PotB)
- PA0605 (ABC transporter permease)
- PA0205 (ABC transporter permease)
- PA3253 (ABC transporter permease)
- PA0325 (ABC transporter permease)

Identifier: GO:1903711
Parent terms: is a spermidine transport; is a polyamine transmembrane transport
